Organism: Schizosaccharomyces pombe
Source: PomBase single-locus phenotype annotations (part 2 of 2)

Genes whose perturbation gives this phenotype, continued:
- ogm1: ogm1delta (deletion, cell growth assay) PMID:37787768
- ogm4: ogm4delta (deletion, cell growth assay) PMID:37787768
- omh6: omh6delta (deletion, cell growth assay) PMID:37787768
- osh42: osh42delta (deletion, cell growth assay) PMID:37787768
- otg1: otg1delta (deletion, cell growth assay) PMID:37787768
- pabp: pabpdelta (deletion, cell growth assay) PMID:37787768
- pac2: pac2delta (deletion, cell growth assay) PMID:37787768
- pac3: pac3delta (deletion, cell growth assay) PMID:37787768
- pac4: pac4delta (deletion, cell growth assay) PMID:37787768
- pan2 (poly(A)-specific ribonuclease complex subunit Pan2): pan2delta (deletion, cell growth assay) PMID:37787768
- pan3: pan3delta (deletion, cell growth assay) PMID:37787768
- pan6: pan6delta (deletion, cell growth assay) PMID:37787768
- pap1: pap1delta (deletion, cell growth assay) PMID:37787768
- pas4: pas4delta (deletion, cell growth assay) PMID:37787768
- pcc1: pcc1delta (deletion, cell growth assay) PMID:37787768
- pcf1: pcf1delta (deletion, cell growth assay) PMID:37787768
- pck2: pck2delta (deletion, cell growth assay) PMID:37787768
- pcy1: pcy1delta (deletion, cell growth assay) PMID:37787768
- pdc2: pdc2delta (deletion, cell growth assay) PMID:37787768
- pdc201: pdc201delta (deletion, cell growth assay) PMID:37787768
- pdp2: pdp2delta (deletion, cell growth assay) PMID:37787768
- pds5: pds5delta (deletion, cell growth assay) PMID:37787768
- pek1: pek1delta (deletion, cell growth assay) PMID:37787768
- pep3: pep3delta (deletion, cell growth assay) PMID:37787768
- pep7: pep7delta (deletion, cell growth assay) PMID:37787768
- pet117: pet117delta (deletion, cell growth assay) PMID:37787768
- pet2: pet2delta (deletion, cell growth assay) PMID:37787768
- pex1: pex1delta (deletion, cell growth assay) PMID:37787768
- pex12: pex12delta (deletion, cell growth assay) PMID:37787768
- pex13: pex13delta (deletion, cell growth assay) PMID:37787768
- pex14: pex14delta (deletion, cell growth assay) PMID:37787768
- pex19: pex19delta (deletion, cell growth assay) PMID:37787768
- pex3 (peroxin-3 peroxisome import protein): pex3delta (deletion, cell growth assay) PMID:37787768
- pex5: pex5delta (deletion, cell growth assay) PMID:37787768
- pex6: pex6delta (deletion, cell growth assay) PMID:37787768
- pex8: pex8delta (deletion, cell growth assay) PMID:37787768
- pfa5: pfa5delta (deletion, cell growth assay) PMID:37787768
- pfd4: pfd4delta (deletion, cell growth assay) PMID:37787768
- pfd5: pfd5delta (deletion, cell growth assay) PMID:37787768
- pfd6: pfd6delta (deletion, cell growth assay) PMID:37787768
- pfl8: pfl8delta (deletion, cell growth assay) PMID:37787768
- pgl1 (6-phosphogluconolactonase): pgl1delta (deletion, cell growth assay) PMID:37787768
- pha2: pha2delta (deletion, cell growth assay) PMID:37787768
- phb1: phb1delta (deletion, cell growth assay) PMID:37787768
- pho2: pho2delta (deletion, cell growth assay) PMID:37787768
- pho84: pho84delta (deletion, cell growth assay) PMID:37787768
- pho841: pho841delta (deletion, cell growth assay) PMID:37787768
- php3: php3delta (deletion, cell growth assay) PMID:37787768
- pib2: pib2delta (deletion, cell growth assay) PMID:37787768
- pik3 (phosphatidylinositol 3-kinase Pik3): pik3delta (deletion, cell growth assay) PMID:37787768
- pka1: pka1delta (deletion, cell growth assay) PMID:37787768
- plb1: plb1delta (deletion, cell growth assay) PMID:37787768
- plb3: plb3delta (deletion, cell growth assay) PMID:37787768
- pma2: pma2delta (deletion, cell growth assay) PMID:37787768
- pmc3: pmc3delta (deletion, cell growth assay) PMID:37787768
- pmd1: pmd1delta (deletion, cell growth assay) PMID:37787768
- pmk1: pmk1delta (deletion, cell growth assay) PMID:37787768
- pmp3: pmp3delta (deletion, cell growth assay) PMID:37787768
- pmr1: pmr1delta (deletion, cell growth assay) PMID:37787768
- png3: png3delta (deletion, cell growth assay) PMID:37787768
- pof12: pof12delta (deletion, cell growth assay) PMID:37787768
- pof3: pof3delta (deletion, cell growth assay) PMID:37787768
- pof4: pof4delta (deletion, cell growth assay) PMID:37787768
- pom1: pom1delta (deletion, cell growth assay) PMID:37787768
- pos5: pos5delta (deletion, cell growth assay) PMID:37787768
- ppa2: ppa2delta (deletion, cell growth assay) PMID:37787768
- pph3: pph3delta (deletion, cell growth assay) PMID:37787768
- ppk13: ppk13delta (deletion, cell growth assay) PMID:37787768
- ppk14: ppk14delta (deletion, cell growth assay) PMID:37787768
- ppk18: ppk18delta (deletion, cell growth assay) PMID:37787768
- ppk26: pan302delta (deletion, cell growth assay) PMID:37787768
- ppk32: ppk32delta (deletion, cell growth assay) PMID:37787768
- ppk6: ppk6delta (deletion, cell growth assay) PMID:37787768
- ppn1: ppn1delta (deletion, cell growth assay) PMID:37787768
- ppr1: ppr1delta (deletion, cell growth assay) PMID:37787768
- ppr10: ppr10delta (deletion, cell growth assay) PMID:37787768
- ppr2: ppr2delta (deletion, cell growth assay) PMID:37787768
- ppr3: ppr3delta (deletion, cell growth assay) PMID:37787768
- ppr5: ppr5delta (deletion, cell growth assay) PMID:37787768
- ppr7: ppr7delta (deletion, cell growth assay) PMID:37787768
- pqr1: pqr1delta (deletion, cell growth assay) PMID:37787768
- pre6 (proteasome core particle subunit alpha 4): pre6delta (deletion, cell growth assay) PMID:37787768
- pre9: pre9delta (deletion, cell growth assay) PMID:37787768
- prf1: prf1delta (deletion, cell growth assay) PMID:37787768
- pro2 (glutamate 5-kinase): pro2delta (deletion, cell growth assay) PMID:37787768
- prt1: prt1delta (deletion, cell growth assay) PMID:37787768
- prw1: prw1delta (deletion, cell growth assay) PMID:37787768
- prz1: prz1delta (deletion, cell growth assay) PMID:37787768
- psd1: psd1delta (deletion, cell growth assay) PMID:37787768
- psg1 (protein psg1): psg1delta (deletion, cell growth assay) PMID:37787768
- pso2: pso2delta (deletion, cell growth assay) PMID:37787768
- psr1 (NLI-interacting factor-like phosphatase Psr1): psr1delta (deletion, cell growth assay) PMID:37787768
- ptc2: ptc2delta (deletion, cell growth assay) PMID:37787768
- ptc3: ptc3delta (deletion, cell growth assay) PMID:37787768
- pth3: pth3delta (deletion, cell growth assay) PMID:37787768
- pub1: pub1delta (deletion, cell growth assay) PMID:37787768
- puf1: puf1delta (deletion, cell growth assay) PMID:37787768
- pus1: pus1delta (deletion, cell growth assay) PMID:37787768
- pus2: pus2delta (deletion, cell growth assay) PMID:37787768
- pus7: pus7delta (deletion, cell growth assay) PMID:37787768
- put1: put1delta (deletion, cell growth assay) PMID:37787768
- put2: put2delta (deletion, cell growth assay) PMID:37787768
- put4: put4delta (deletion, cell growth assay) PMID:37787768
- pyp1: pyp1delta (deletion, cell growth assay) PMID:37787768
- pzh1: pzh1delta (deletion, cell growth assay) PMID:37787768
- qcr8: qcr8delta (deletion, cell growth assay) PMID:37787768
- qcr9: qcr9delta (deletion, cell growth assay) PMID:37787768
- rad17: rad17delta (deletion, cell growth assay) PMID:37787768
- rad26: rad26delta (deletion, cell growth assay) PMID:37787768
- rad31: rad31delta (deletion, cell growth assay) PMID:37787768
- rad51: rad51delta (deletion, cell growth assay) PMID:37787768
- rad52: rad52delta (deletion, cell growth assay) PMID:37787768
- rad57: rad57delta (deletion, cell growth assay) PMID:37787768
- raf1: raf1delta (deletion, cell growth assay) PMID:37787768
- rav1: rav1delta (deletion, cell growth assay) PMID:37787768
- rbk1: rbk1delta (deletion, cell growth assay) PMID:37787768
- rbm10: rbm10delta (deletion, cell growth assay) PMID:37787768
- rbm17: rbm17delta (deletion, cell growth assay) PMID:37787768
- rbm8: rbm8delta (deletion, cell growth assay) PMID:37787768
- rcd1: rcd1delta (deletion, cell growth assay) PMID:37787768
- rcf2 (cytochrome c oxidase subunit Rcf2): rcf2delta (deletion, cell growth assay) PMID:37787768
- rep2: rep2delta (deletion, cell growth assay) PMID:37787768
- res2: res2delta (deletion, cell growth assay) PMID:37787768
- rex1: rex1delta (deletion, cell growth assay) PMID:37787768
- rga6: rga6delta (deletion, cell growth assay) PMID:37787768
- rga7: rga7delta (deletion, cell growth assay) PMID:37787768
- rgp1: rgp1delta (deletion, cell growth assay) PMID:37787768
- rho2 (Rho family GTPase Rho2): rho2delta (deletion, cell growth assay) PMID:37787768
- rhp23: rhp23delta (deletion, cell growth assay) PMID:37787768
- rhp41: rhp41delta (deletion, cell growth assay) PMID:37787768
- ric1: ric1delta (deletion, cell growth assay) PMID:37787768
- rlc1: rlc1delta (deletion, cell growth assay) PMID:37787768
- rmr1: rmr1delta (deletion, cell growth assay) PMID:37787768
- rnc1: rnc1delta (deletion, cell growth assay) PMID:37787768
- rnf10: rnf10delta (deletion, cell growth assay) PMID:37787768
- rnf170 (ubiquitin-protein ligase E3): rnf170delta (deletion, cell growth assay) PMID:37787768
- rox3 (mediator complex subunit Med19): rox3delta (deletion, cell growth assay) PMID:37787768
- rpa12: rpa12delta (deletion, cell growth assay) PMID:37787768
- rpa34: rpa34delta (deletion, cell growth assay) PMID:37787768
- rpb9: rpb9delta (deletion, cell growth assay) PMID:37787768
- rpl1001: rpl1001delta (deletion, cell growth assay) PMID:37787768
- rpl1101: rpl1101delta (deletion, cell growth assay) PMID:37787768
- rpl1102: rpl1102delta (deletion, cell growth assay) PMID:37787768
- rpl1202 (60S ribosomal protein uL11): rpl1202delta (deletion, cell growth assay) PMID:37787768
- rpl1502: rpl1502delta (deletion, cell growth assay) PMID:37787768
- rpl1601: rpl1601delta (deletion, cell growth assay) PMID:37787768
- rpl1702: rpl1702delta (deletion, cell growth assay) PMID:37787768
- rpl2001: rpl2001delta (deletion, cell growth assay) PMID:37787768
- rpl2102: rpl2102delta (deletion, cell growth assay) PMID:37787768
- rpl3601: rpl3601delta (deletion, cell growth assay) PMID:37787768
- rpl3703: rpl3703delta (deletion, cell growth assay) PMID:37787768
- rpl3801: rpl3801delta (deletion, cell growth assay) PMID:37787768
- rpl4101: rpl4101delta (deletion, cell growth assay) PMID:37787768
- rpl803: rpl803delta (deletion, cell growth assay) PMID:37787768
- rpm1: rpm1delta (deletion, cell growth assay) PMID:37787768
- rpp101: rpp101delta (deletion, cell growth assay) PMID:37787768
- rpp201 (ribosomal protein P2): rpp201delta (deletion, cell growth assay) PMID:37787768
- rpp202: rpp202delta (deletion, cell growth assay) PMID:37787768
- rps001: rps001delta (deletion, cell growth assay) PMID:37787768
- rps1201: rps1201delta (deletion, cell growth assay) PMID:37787768
- rps1202 (40S ribosomal protein eS12): rps1202delta (deletion, cell growth assay) PMID:37787768
- rps1501: rps1501delta (deletion, cell growth assay) PMID:37787768
- rps1702: rps1702delta (deletion, cell growth assay) PMID:37787768
- rps2201: rps2201delta (deletion, cell growth assay) PMID:37787768
- rps23: rps23delta (deletion, cell growth assay) PMID:37787768
- rps2601 (40S ribosomal protein eS26): rps2601delta (deletion, cell growth assay) PMID:37787768
- rps2801: rps2801delta (deletion, cell growth assay) PMID:37787768
- rps3002: rps3002delta (deletion, cell growth assay) PMID:37787768
- rps602: rps602delta (deletion, cell growth assay) PMID:37787768
- rqh1: rqh1delta (deletion, cell growth assay) PMID:37787768
- rrp16: rrp16delta (deletion, cell growth assay) PMID:37787768
- rrp17: rrp17delta (deletion, cell growth assay) PMID:37787768
- rsa1 (ribosome assembly protein): rsa1delta (deletion, cell growth assay) PMID:37787768
- rsc1: rsc1delta (deletion, cell growth assay) PMID:37787768
- rsm1: rsm1delta (deletion, cell growth assay) PMID:37787768
- rsv1: rsv1delta (deletion, cell growth assay) PMID:37787768
- rsv2 (DNA-binding transcription factor Rsv2): rsv2delta (deletion, cell growth assay) PMID:37787768
- rud3: rud3delta (deletion, cell growth assay) PMID:37787768
- rxt2: rxt2delta (deletion, cell growth assay) PMID:37787768
- ryh1: ryh1delta (deletion, cell growth assay) PMID:37787768
- saf5: saf5delta (deletion, cell growth assay) PMID:37787768
- sal3: sal3delta (deletion, cell growth assay) PMID:37787768
- sap14: sap14delta (deletion, cell growth assay) PMID:37787768
- sbh1: sbh1delta (deletion, cell growth assay) PMID:37787768
- sck1: sck1delta (deletion, cell growth assay) PMID:37787768
- sdc1: sdc1delta (deletion, cell growth assay) PMID:37787768
- sde2: sde2delta (deletion, cell growth assay) PMID:37787768
- sdh3: sdh3delta (deletion, cell growth assay) PMID:37787768
- sdh8: sdh8delta (deletion, cell growth assay) PMID:37787768
- sdo1: sdo1delta (deletion, cell growth assay) PMID:37787768
- sds21: sds21delta (deletion, cell growth assay) PMID:37787768
- sec28: sec28delta (deletion, cell growth assay) PMID:37787768
- sec63: sec63delta (deletion, cell growth assay) PMID:37787768
- sec65: sec65delta (deletion, cell growth assay) PMID:37787768
- sec67: sec67delta (deletion, cell growth assay) PMID:37787768
- seh1: seh1delta (deletion, cell growth assay) PMID:37787768
- set3: set3delta (deletion, cell growth assay) PMID:37787768
- sfp1: sfp1delta (deletion, cell growth assay) PMID:37787768
- sft1: sft1delta (deletion, cell growth assay) PMID:37787768
- sft2: sft2delta (deletion, cell growth assay) PMID:37787768
- sgf11: sgf11delta (deletion, cell growth assay) PMID:37787768
- sgf29: sgf29delta (deletion, cell growth assay) PMID:37787768
- sgf73: sgf73delta (deletion, cell growth assay) PMID:37787768
- sgo2: sgo2delta (deletion, cell growth assay) PMID:37787768
- sgt2: sgt2delta (deletion, cell growth assay) PMID:37787768
- sib2: sib2delta (deletion, cell growth assay) PMID:37787768
- sif3: sif3delta (deletion, cell growth assay) PMID:37787768
- sip1: sip1delta (deletion, cell growth assay) PMID:37787768
- siw14: siw14delta (deletion, cell growth assay) PMID:37787768
- ski3: ski3delta (deletion, cell growth assay) PMID:37787768
- slr1: slr1delta (deletion, cell growth assay) PMID:37787768
- sls1: sls1delta (deletion, cell growth assay) PMID:37787768
- sno1 (glutamine aminotransferase subunit): sno1delta (deletion, cell growth assay) PMID:37787768
- snt1 (Set3 complex SANT/Myb domain subunit Snt1): snt1delta (deletion, cell growth assay) PMID:37787768
- snt2: snt2delta (deletion, cell growth assay) PMID:37787768
- snx3: snx3delta (deletion, cell growth assay) PMID:37787768
- snz1: snz1delta (deletion, cell growth assay) PMID:37787768
- sod2: sod2delta (deletion, cell growth assay) PMID:37787768
- spc1 (signal peptidase complex subunit Spc1): spc1delta (deletion, cell growth assay) PMID:37787768
- spc2: spc2delta (deletion, cell growth assay) PMID:37787768
- spd2: spd2delta (deletion, cell growth assay) PMID:37787768
- spe1: spe1delta (deletion, cell growth assay) PMID:37787768
- spf1: spf1delta (deletion, cell growth assay) PMID:37787768
- spo2: spo2delta (deletion, cell growth assay) PMID:37787768
- SPOM_SPAC1039.04: SPAC1039.04delta (deletion, cell growth assay) PMID:37787768
- SPOM_SPAC1039.08: soa1delta (deletion, cell growth assay) PMID:37787768
- SPOM_SPAC1071.09C: djc9delta (deletion, cell growth assay) PMID:37787768
- SPOM_SPAC10F6.14C: SPAC10F6.14cdelta (deletion, cell growth assay) PMID:37787768
- SPOM_SPAC11D3.15: oxp1delta (deletion, cell growth assay) PMID:37787768
- SPOM_SPAC15A10.06 (CPA1 sodium ion/proton antiporter): nhx1delta (deletion, cell growth assay) PMID:37787768
- SPOM_SPAC16A10.03C (Pep5/Vps11-like zinc finger domain-containing protein): SPAC16A10.03cdelta (deletion, cell growth assay) PMID:37787768
- SPOM_SPAC16E8.13: SPAC16E8.13delta (deletion, cell growth assay) PMID:37787768
- SPOM_SPAC16E8.17C: sca1delta (deletion, cell growth assay) PMID:37787768
- SPOM_SPAC17A5.19: SPAC17A5.19delta (deletion, cell growth assay) PMID:37787768
- SPOM_SPAC17H9.06C (uncharacterized protein): SPAC17H9.06cdelta (deletion, cell growth assay) PMID:37787768
- SPOM_SPAC1805.16C: SPAC1805.16cdelta (deletion, cell growth assay) PMID:37787768
- SPOM_SPAC18B11.11 (GTPase-activating protein): SPAC18B11.11delta (deletion, cell growth assay) PMID:37787768
- SPOM_SPAC1952.08C: SPAC1952.08cdelta (deletion, cell growth assay) PMID:37787768
- SPOM_SPAC1B3.01C: SPAC1B3.01cdelta (deletion, cell growth assay) PMID:37787768
- SPOM_SPAC1B3.20: SPAC1B3.20delta (deletion, cell growth assay) PMID:37787768
- SPOM_SPAC1F12.10C: SPAC1F12.10cdelta (deletion, cell growth assay) PMID:37787768
- SPOM_SPAC227.17C: rea1delta (deletion, cell growth assay) PMID:37787768
- SPOM_SPAC22F8.03C: SPAC22F8.03cdelta (deletion, cell growth assay) PMID:37787768
- SPOM_SPAC23C4.09C: SPAC23C4.09cdelta (deletion, cell growth assay) PMID:37787768
- SPOM_SPAC23H3.04: SPAC23H3.04delta (deletion, cell growth assay) PMID:37787768
- SPOM_SPAC25G10.01: SPAC25G10.01delta (deletion, cell growth assay) PMID:37787768
- SPOM_SPAC30C2.08: SPAC30C2.08delta (deletion, cell growth assay) PMID:37787768
- SPOM_SPAC30D11.14C (RNA-binding protein): SPAC30D11.14cdelta (deletion, cell growth assay) PMID:37787768
- SPOM_SPAC343.21: SPAC343.21delta (deletion, cell growth assay) PMID:37787768
- SPOM_SPAC3F10.12C: SPAC3F10.12cdelta (deletion, cell growth assay) PMID:37787768
- SPOM_SPAC3H1.06C: SPAC3H1.06cdelta (deletion, cell growth assay) PMID:37787768
- SPOM_SPAC3H8.08C: SPAC3H8.08cdelta (deletion, cell growth assay) PMID:37787768
- SPOM_SPAC4G8.04 (GTPase-activating protein): SPAC4G8.04delta (deletion, cell growth assay) PMID:37787768
- SPOM_SPAC56E4.03: SPAC56E4.03delta (deletion, cell growth assay) PMID:37787768
- SPOM_SPAC57A7.15C: pex22delta (deletion, cell growth assay) PMID:37787768
- SPOM_SPAC694.02: SPAC694.02delta (deletion, cell growth assay) PMID:37787768
- SPOM_SPAC824.09C: age1delta (deletion, cell growth assay) PMID:37787768
- SPOM_SPAC8E11.05C: laa2delta (deletion, cell growth assay) PMID:37787768
- SPOM_SPAC922.04: SPAC922.04delta (deletion, cell growth assay) PMID:37787768
- SPOM_SPAC977.03: SPAC977.03delta (deletion, cell growth assay) PMID:37787768
- SPOM_SPAC9G1.07: SPAC9G1.07delta (deletion, cell growth assay) PMID:37787768
- SPOM_SPACUNK4.15: SPACUNK4.15delta (deletion, cell growth assay) PMID:37787768
- SPOM_SPAP27G11.14C: SPAP27G11.14cdelta (deletion, cell growth assay) PMID:37787768
- SPOM_SPBC1198.03C: SPBC1198.03cdelta (deletion, cell growth assay) PMID:37787768
- SPOM_SPBC1271.08C: SPBC1271.08cdelta (deletion, cell growth assay) PMID:37787768
- SPOM_SPBC1604.03C: SPBC1604.03cdelta (deletion, cell growth assay) PMID:37787768
- SPOM_SPBC1604.12: SPBC1604.12delta (deletion, cell growth assay) PMID:37787768
- SPOM_SPBC16C6.01C: SPBC16C6.01cdelta (deletion, cell growth assay) PMID:37787768
- SPOM_SPBC16G5.07C (prohibitin): sto1delta (deletion, cell growth assay) PMID:37787768
- SPOM_SPBC16H5.08C: SPBC16H5.08cdelta (deletion, cell growth assay) PMID:37787768
- SPOM_SPBC1703.13C: mir1delta (deletion, cell growth assay) PMID:37787768
- SPOM_SPBC17A3.05C: SPBC17A3.05cdelta (deletion, cell growth assay) PMID:37787768
- SPOM_SPBC17A3.06 (phosphoprotein phosphatase): SPBC17A3.06delta (deletion, cell growth assay) PMID:37787768
- SPOM_SPBC1861.05: SPBC1861.05delta (deletion, cell growth assay) PMID:37787768
- SPOM_SPBC18E5.08: SPBC18E5.08delta (deletion, cell growth assay) PMID:37787768
- SPOM_SPBC18E5.09C: SPBC18E5.09cdelta (deletion, cell growth assay) PMID:37787768
- SPOM_SPBC18E5.10: SPBC18E5.10delta (deletion, cell growth assay) PMID:37787768
- SPOM_SPBC18E5.14C: SPBC18E5.14cdelta (deletion, cell growth assay) PMID:37787768
- SPOM_SPBC1921.04C: SPBC1921.04cdelta (deletion, cell growth assay) PMID:37787768
- SPOM_SPBC19C7.11: SPBC19C7.11delta (deletion, cell growth assay) PMID:37787768
- SPOM_SPBC1A4.04: SPBC1A4.04delta (deletion, cell growth assay) PMID:37787768
- SPOM_SPBC20F10.02C: SPBC20F10.02cdelta (deletion, cell growth assay) PMID:37787768
- SPOM_SPBC21.03C: SPBC21.03cdelta (deletion, cell growth assay) PMID:37787768
- SPOM_SPBC216.03: SPBC216.03delta (deletion, cell growth assay) PMID:37787768
- SPOM_SPBC21B10.15: SPBC21B10.15delta (deletion, cell growth assay) PMID:37787768
- SPOM_SPBC23G7.10C: SPBC23G7.10cdelta (deletion, cell growth assay) PMID:37787768
- SPOM_SPBC23G7.13C: SPBC23G7.13cdelta (deletion, cell growth assay) PMID:37787768
- SPOM_SPBC23G7.14 (uncharacterized protein): SPBC23G7.14delta (deletion, cell growth assay) PMID:37787768
- SPOM_SPBC25B2.03: SPBC25B2.03delta (deletion, cell growth assay) PMID:37787768
- SPOM_SPBC28F2.05C: SPBC28F2.05cdelta (deletion, cell growth assay) PMID:37787768
- SPOM_SPBC2A9.14: SPBC2A9.14delta (deletion, cell growth assay) PMID:37787768
- SPOM_SPBC337.11 (peptidase): SPBC337.11delta (deletion, cell growth assay) PMID:37787768
- SPOM_SPBC365.16: SPBC365.16delta (deletion, cell growth assay) PMID:37787768
- SPOM_SPBC3F6.01C: hpp5delta (deletion, cell growth assay) PMID:37787768
- SPOM_SPBC3H7.05C: acn1delta (deletion, cell growth assay) PMID:37787768
- SPOM_SPBC4B4.12C: SPBC4B4.12cdelta (deletion, cell growth assay) PMID:37787768
- SPOM_SPBC56F2.05C: SPBC56F2.05cdelta (deletion, cell growth assay) PMID:37787768
- SPOM_SPBC713.07C: SPBC713.07cdelta (deletion, cell growth assay) PMID:37787768
- SPOM_SPBC887.02: SPBC887.02delta (deletion, cell growth assay) PMID:37787768
- SPOM_SPBC8E4.05C: SPBC8E4.05cdelta (deletion, cell growth assay) PMID:37787768
- SPOM_SPBP23A10.11C: SPBP23A10.11cdelta (deletion, cell growth assay) PMID:37787768
- SPOM_SPBP23A10.17: SPBP23A10.17delta (deletion, cell growth assay) PMID:37787768
- SPOM_SPBP4H10.16C: SPBP4H10.16cdelta (deletion, cell growth assay) PMID:37787768
- SPOM_SPBPB10D8.01: SPBPB10D8.01delta (deletion, cell growth assay) PMID:37787768
- SPOM_SPBPB10D8.02C (arylsulfatase): SPBPB10D8.02cdelta (deletion, cell growth assay) PMID:37787768
- SPOM_SPBPB10D8.07C: ssu4delta (deletion, cell growth assay) PMID:37787768
- SPOM_SPCC1020.13C: SPCC1020.13cdelta (deletion, cell growth assay) PMID:37787768
- SPOM_SPCC1259.16: SPCC1259.16delta (deletion, cell growth assay) PMID:37787768
- SPOM_SPCC126.08C: SPCC126.08cdelta (deletion, cell growth assay) PMID:37787768
- SPOM_SPCC1322.09: SPCC1322.09delta (deletion, cell growth assay) PMID:37787768
- SPOM_SPCC1672.11C: SPCC1672.11cdelta (deletion, cell growth assay) PMID:37787768
- SPOM_SPCC16C4.04: pex26delta (deletion, cell growth assay) PMID:37787768
- SPOM_SPCC1739.01: SPCC1739.01delta (deletion, cell growth assay) PMID:37787768
- SPOM_SPCC1739.08C: SPCC1739.08cdelta (deletion, cell growth assay) PMID:37787768
- SPOM_SPCC18.03: SPCC18.03delta (deletion, cell growth assay) PMID:37787768
- SPOM_SPCC18.10: SPCC18.10delta (deletion, cell growth assay) PMID:37787768
- SPOM_SPCC18.17C: hsm3delta (deletion, cell growth assay) PMID:37787768
- SPOM_SPCC1919.07: SPCC1919.07delta (deletion, cell growth assay) PMID:37787768
- SPOM_SPCC24B10.03: SPCC24B10.03delta (deletion, cell growth assay) PMID:37787768
- SPOM_SPCC330.07C: SPCC330.07cdelta (deletion, cell growth assay) PMID:37787768
- SPOM_SPCC417.09C: sdr1delta (deletion, cell growth assay) PMID:37787768
- SPOM_SPCC4F11.03C: SPCC4F11.03cdelta (deletion, cell growth assay) PMID:37787768
- SPOM_SPCC594.04C: SPCC594.04cdelta (deletion, cell growth assay) PMID:37787768
- SPOM_SPCC622.01C: SPCC622.01cdelta (deletion, cell growth assay) PMID:37787768
- SPOM_SPCC825.01: SPCC825.01delta (deletion, cell growth assay) PMID:37787768
- srb11: srb11delta (deletion, cell growth assay) PMID:37787768
- srm1: srm1delta (deletion, cell growth assay) PMID:37787768
- sro7: sro7delta (deletion, cell growth assay) PMID:37787768
- srp40: srp40delta (deletion, cell growth assay) PMID:37787768
- ssd1: ssd1delta (deletion, cell growth assay) PMID:37787768
- ssn6: ssn6delta (deletion, cell growth assay) PMID:37787768
- ssr4 (SWI/SNF and RSC complex subunit Ssr4): ssr4delta (deletion, cell growth assay) PMID:37787768
- sst2: sst2delta (deletion, cell growth assay) PMID:37787768
- sst4: sst4delta (deletion, cell growth assay) PMID:37787768
- sst6: sst6delta (deletion, cell growth assay) PMID:37787768
- ssu72: ssu72delta (deletion, cell growth assay) PMID:37787768
- stc1: stc1delta (deletion, cell growth assay) PMID:37787768
- ste24: ste24delta (deletion, cell growth assay) PMID:37787768
- sti1: sti1delta (deletion, cell growth assay) PMID:37787768
- sua1 (sulfate adenylyltransferase): sua1delta (deletion, cell growth assay) PMID:37787768
- sus1: sus1delta (deletion, cell growth assay) PMID:37787768
- svp26: svp26delta (deletion, cell growth assay) PMID:37787768
- swc3: swc3delta (deletion, cell growth assay) PMID:37787768
- swd1: swd1delta (deletion, cell growth assay) PMID:37787768
- swr1: swr1delta (deletion, cell growth assay) PMID:37787768
- syj1: syj1delta (deletion, cell growth assay) PMID:37787768
- tah18: tah18delta (deletion, cell growth assay) PMID:37787768
- tam13: tam13delta (deletion, cell growth assay) PMID:37787768
- tam6: dmo2delta (deletion, cell growth assay) PMID:37787768
- tcg1: tcg1delta (deletion, cell growth assay) PMID:37787768
- tdh1: tdh1delta (deletion, cell growth assay) PMID:37787768
- thf1: thf1delta (deletion, cell growth assay) PMID:37787768
- thi1: thi1delta (deletion, cell growth assay) PMID:37787768
- thi4: thi4delta (deletion, cell growth assay) PMID:37787768
- tho5: tho5delta (deletion, cell growth assay) PMID:37787768
- tho7: tho7delta (deletion, cell growth assay) PMID:37787768
- tht1: tht1delta (deletion, cell growth assay) PMID:37787768
- tip41: tip41delta (deletion, cell growth assay) PMID:37787768
- tlg2: tlg2delta (deletion, cell growth assay) PMID:37787768
- tls1: tls1delta (deletion, cell growth assay) PMID:37787768
- tma23: tma23delta (deletion, cell growth assay) PMID:37787768
- toe1: toe1delta (deletion, cell growth assay) PMID:37787768
- tom7: tom7delta (deletion, cell growth assay) PMID:37787768
- tor1: tor1delta (deletion, cell growth assay) PMID:37787768
- tpp1: tpp1delta (deletion, cell growth assay) PMID:37787768
- tra1: tra1delta (deletion, cell growth assay) PMID:37787768
- tre1: tre1delta (deletion, cell growth assay) PMID:37787768
- trm140: trm140delta (deletion, cell growth assay) PMID:37787768
- trm5: trm5delta (deletion, cell growth assay) PMID:37787768
- trm734: trm734delta (deletion, cell growth assay) PMID:37787768
- trm8: trm8delta (deletion, cell growth assay) PMID:37787768
- trm82: trm82delta (deletion, cell growth assay) PMID:37787768
- trp1322: trp1322delta (deletion, cell growth assay) PMID:37787768
- trx2: trx2delta (deletion, cell growth assay) PMID:37787768
- tsc1: tsc1delta (deletion, cell growth assay) PMID:37787768
- tsc2: tsc2delta (deletion, cell growth assay) PMID:37787768
- tup11: tup11delta (deletion, cell growth assay) PMID:37787768
- tup12: tup12delta (deletion, cell growth assay) PMID:37787768
- uap1 (UDP-N-acetylglucosamine diphosphorylase Uap1/Qri1(predicted)): uap1delta (deletion, cell growth assay) PMID:37787768
- ubc12: ubc12delta (deletion, cell growth assay) PMID:37787768
- ubc13: ubc13delta (deletion, cell growth assay) PMID:37787768
- ubc16: pex4delta (deletion, cell growth assay) PMID:37787768
- ubi4: ubi4delta (deletion, cell growth assay) PMID:37787768
- ubp14: ubp14delta (deletion, cell growth assay) PMID:37787768
- ubp15: ubp15delta (deletion, cell growth assay) PMID:37787768
- ubp4: ubp4delta (deletion, cell growth assay) PMID:37787768
- ubp6: ubp6delta (deletion, cell growth assay) PMID:37787768
- ubp8: ubp8delta (deletion, cell growth assay) PMID:37787768
- ubp9: ubp9delta (deletion, cell growth assay) PMID:37787768
- ubr1: ubr1delta (deletion, cell growth assay) PMID:37787768
- uch1: uch1delta (deletion, cell growth assay) PMID:37787768
- ucp6: ucp6delta (deletion, cell growth assay) PMID:37787768
- uga1: uga1delta (deletion, cell growth assay) PMID:37787768
- uge1: uge1delta (deletion, cell growth assay) PMID:37787768
- ura1: ura1delta (deletion, cell growth assay) PMID:37787768
- ura2: ura2delta (deletion, cell growth assay) PMID:37787768
- ura5: ura5delta (deletion, cell growth assay) PMID:37787768
- uri1: uri1delta (deletion, cell growth assay) PMID:37787768
- utp502: utp502delta (deletion, cell growth assay) PMID:37787768
- vas2: vas2delta (deletion, cell growth assay) PMID:37787768
- vps1: vps1delta (deletion, cell growth assay) PMID:37787768
- vps10: vps10delta (deletion, cell growth assay) PMID:37787768
- vps11: vps11delta (deletion, cell growth assay) PMID:37787768
- vps17: vps17delta (deletion, cell growth assay) PMID:37787768
- vps20: vps20delta (deletion, cell growth assay) PMID:37787768
- vps25: vps25delta (deletion, cell growth assay) PMID:37787768
- vps26: vps26delta (deletion, cell growth assay) PMID:37787768
- vps28: vps28delta (deletion, cell growth assay) PMID:37787768
- vps29: vps29delta (deletion, cell growth assay) PMID:37787768
- vps3: vps3delta (deletion, cell growth assay) PMID:37787768
- vps35: vps35delta (deletion, cell growth assay) PMID:37787768
- vps36: vps36delta (deletion, cell growth assay) PMID:37787768
- vps38: vps38delta (deletion, cell growth assay) PMID:37787768
- vps4: vps4delta (deletion, cell growth assay) PMID:37787768
- vps41: vps41delta (deletion, cell growth assay) PMID:37787768
- vps45: vps45delta (deletion, cell growth assay) PMID:37787768
- vps66: vps66delta (deletion, cell growth assay) PMID:37787768
- vps8: vps8delta (deletion, cell growth assay) PMID:37787768
- vps901: vps901delta (deletion, cell growth assay) PMID:37787768
- vsl1: vsl1delta (deletion, cell growth assay) PMID:37787768
- vtc2: vtc2delta (deletion, cell growth assay) PMID:37787768
- vtc4: vtc4delta (deletion, cell growth assay) PMID:37787768
- wbp4: wbp4delta (deletion, cell growth assay) PMID:37787768
- wdr7: wdr7delta (deletion, cell growth assay) PMID:37787768
- whi2: whi2delta (deletion, cell growth assay) PMID:37787768
- wis1: wis1delta (deletion, cell growth assay) PMID:37787768
- wwm3: wwm3delta (deletion, cell growth assay) PMID:37787768
- yar1 (ribosome biogenesis protein Yar1): yar1delta (deletion, cell growth assay) PMID:37787768
- yea4: yea4delta (deletion, cell growth assay) PMID:37787768
- yme1: yme1delta (deletion, cell growth assay) PMID:37787768
- ymr1: ymr1delta (deletion, cell growth assay) PMID:37787768
- yox1: yox1delta (deletion, cell growth assay) PMID:37787768
- ypa1 (type 2A protein phosphatase regulator): ypa1delta (deletion, cell growth assay) PMID:37787768
- ypt7: ypt7delta (deletion, cell growth assay) PMID:37787768
- yta12: yta12delta (deletion, cell growth assay) PMID:37787768
- zip1: zip1delta (deletion, cell growth assay) PMID:37787768
- zip2 (zinc transporter): zip2delta (deletion, cell growth assay) PMID:37787768
- zrg17 (Zn(2+) transporter Zrg17): zrg17delta (deletion, cell growth assay) PMID:37787768
- zrt1: zrt1delta (deletion, cell growth assay) PMID:37787768

Phenotype: decreased cell population growth on lysine and proline nitrogen source
A vegetative cell population growth phenotype in which cell growth is decreased relative to normal in a medium containing lysine and proline as  nitrogen sources.
Identifier: FYPO:0009091
Synonyms: decreased vegetative cell growth on lysine and proline nitrogen source
Parent terms: is a decreased vegetative cell population growth
